Kidney Failure, Chronic
Homo sapiens, DisGeNET, curated associations

UMLS: C0022661
Class: Disease or Syndrome

Associated genes (48):
- ACE (angiotensin I converting enzyme): score 0.60; CTD; 2 papers
- CCL2 (C-C motif chemokine ligand 2): score 0.60; CTD; 2 papers
- TGFB1 (transforming growth factor beta 1): score 0.60; CTD; 1 papers
- ADIPOQ (adiponectin, C1Q and collagen domain containing): score 0.60; CTD; 1 papers
- HAMP (hepcidin antimicrobial peptide): score 0.57; CTD; 1 papers
- CYBA (cytochrome b-245 alpha chain): score 0.55; CTD; 1 papers
- ADIPOR1 (adiponectin receptor 1): score 0.53; CTD; 1 papers
- CYBB (cytochrome b-245 beta chain): score 0.51; CTD; 1 papers
- SERPINE1 (serpin family E member 1): score 0.51; CTD; 1 papers
- RELA (RELA proto-oncogene, NF-kB subunit): score 0.51; CTD; 1 papers
- ACAT1 (acetyl-CoA acetyltransferase 1): score 0.50; CTD; 1 papers
- CAT (catalase): score 0.50; CTD; 2 papers
- CBR1 (carbonyl reductase 1): score 0.50; CTD; 1 papers
- HMGCR (3-hydroxy-3-methylglutaryl-CoA reductase): score 0.50; CTD; 1 papers
- SREBF2 (sterol regulatory element binding transcription factor 2): score 0.50; CTD; 1 papers
- ALB (albumin): score 0.40; CTD; 1 papers
- CRP (C-reactive protein): score 0.40; CTD; 1 papers
- EPO (erythropoietin): score 0.40; CTD; 1 papers
- IL6 (interleukin 6): score 0.40; CTD; 1 papers
- MYH9 (myosin heavy chain 9): score 0.40; CTD; 2 papers
- TNF (tumor necrosis factor): score 0.40; CTD; 1 papers
- IGF1 (insulin like growth factor 1): score 0.34; CTD; 1 papers
- NOX4 (NADPH oxidase 4): score 0.33; CTD; 1 papers
- RETN (resistin): score 0.33; CTD; 1 papers
- CYP2B6 (cytochrome P450 family 2 subfamily B member 6): score 0.32; CTD; 1 papers
- HMOX1 (heme oxygenase 1): score 0.32; CTD; 1 papers
- PAX2 (paired box 2): score 0.32; CTD; 1 papers
- PPARA (peroxisome proliferator activated receptor alpha): score 0.32; CTD; 1 papers
- PTGS2 (prostaglandin-endoperoxide synthase 2): score 0.32; CTD; 1 papers
- APRT (adenine phosphoribosyltransferase): score 0.31; GENOMICS_ENGLAND; 1 papers
- CD68 (CD68 molecule): score 0.31; CTD; 1 papers
- CPT1A (carnitine palmitoyltransferase 1A): score 0.31; CTD; 1 papers
- CYP2C19 (cytochrome P450 family 2 subfamily C member 19): score 0.31; CTD; 1 papers
- GUCA2B (guanylate cyclase activator 2B): score 0.31; CTD; 1 papers
- NFKB1 (nuclear factor kappa B subunit 1): score 0.31; CTD; 1 papers
- NGF (nerve growth factor): score 0.31; CTD; 1 papers
- DNAJB11 (DnaJ heat shock protein family (Hsp40) member B11): score 0.31; GENOMICS_ENGLAND; 1 papers
- ABCA1 (ATP binding cassette subfamily A member 1): score 0.30; CTD; 1 papers
- SCARB1 (scavenger receptor class B member 1): score 0.30; CTD; 1 papers
- HBEGF (heparin binding EGF like growth factor): score 0.30; CTD; 1 papers
- FABP1 (fatty acid binding protein 1): score 0.30; CTD; 1 papers
- FASN (fatty acid synthase): score 0.30; CTD; 1 papers
- MSR1 (macrophage scavenger receptor 1): score 0.30; CTD; 1 papers
- PTGS1 (prostaglandin-endoperoxide synthase 1): score 0.30; CTD; 1 papers
- SREBF1 (sterol regulatory element binding transcription factor 1): score 0.30; CTD; 1 papers
- ABCG1 (ATP binding cassette subfamily G member 1): score 0.30; CTD; 1 papers
- MLXIPL (MLX interacting protein like): score 0.30; CTD; 1 papers
- NCF1 (neutrophil cytosolic factor 1): score 0.30; CTD; 1 papers
